Gene set: runx2
Species: Homo sapiens
Database: Harmonizome dataset GeneRIF Biological Term Annotations
Description: runt-related transcription factor 2. This gene is a member of the RUNX family of transcription factors and encodes a nuclear protein with an Runt DNA-binding domain. This protein is essential for osteoblastic differentiation and skeletal morphogenesis and acts as a scaffold for nucleic acids and regulatory factors involved in skeletal gene expression. The protein can bind DNA both as a monomer or, with more affinity, as a subunit of a heterodimeric complex. Mutations in this gene have been associated with the bone development disorder cleidocranial dysplasia (CCD). Transcript variants that encode different protein isoforms result from the use of alternate promoters as well as alternate splicing. [provided by RefSeq, Jul 2008] (NCBI Entrez Gene Database, 860)
Set type: biological term
Association: gene-biological term associations from literature-supported statements describing functions of genes
Measurement: association by literature curation

Genes (113):
ADAMTS5 AKT1 ALPL AR ATF4 BGLAP BIRC3 BIRC5 BMP2 CBFB CD44 CDH6 CDK1 CDKN1A CDKN1B CEBPB COL10A1 COL1A1 CTDP1 CTNNB1 CYP11A1 CYP19A1 DCLK1 DDR2 DKK1
DLX5 EHMT2 EIPR1 EPAS1 ESR1 EWSR1 EZH2 FGF2 FGF23 FGFR2 FHL2 FLI1 FOXO1 GDF2 GH1 GNAS GPX3 GTF2I HDAC1 HDAC3 HDAC4 HDAC6 HDAC7 HEY1 HHIP
HIF1A IBSP IFITM1 IGF1 IHH IL1B IP6K1 IP6K2 ITGAV KDR KLF10 LEP LGALS3 LRP5 MAP2K1 MAPK14 MEF2C MIR106A MIR146A MIR17 MIR30A MIR30B MIR31 MIR338 MMP13
MMP2 MSX2 NELL1 NFIL3 NOTCH1 NR2F2 PCIF1 PDLIM7 PIP POLR2A PPARG PTHLH RB1 RBM14 RUNX1 RUNX2 SMAD5 SMAD6 SMURF1 SOX9 SP7 SPP1 SRA1 STAT3 TGFB1
TIMP1 TNF TP63 TWIST1 TWIST2 UBTF VEGFA VHL WWOX WWP1 WWTR1 YAP1 ZBTB16
